Organism: Homo sapiens
Source: miEAA, GO Annotations indirect mature

microRNAs (96):
hsa-miR-106a-5p, hsa-miR-106b-5p, hsa-miR-1247-3p, hsa-miR-1273h-5p, hsa-miR-1292-3p, hsa-miR-130a-3p, hsa-miR-130b-3p, hsa-miR-1323, hsa-miR-1468-3p, hsa-miR-149-3p, hsa-miR-17-5p, hsa-miR-1827, hsa-miR-1910-3p, hsa-miR-19a-3p, hsa-miR-19b-3p, hsa-miR-20a-5p, hsa-miR-20b-5p, hsa-miR-2467-3p, hsa-miR-25-5p, hsa-miR-301a-3p, hsa-miR-301b-3p, hsa-miR-3065-5p, hsa-miR-30b-3p, hsa-miR-3129-3p, hsa-miR-3153,
hsa-miR-3160-3p, hsa-miR-3192-5p, hsa-miR-3529-3p, hsa-miR-3612, hsa-miR-3613-3p, hsa-miR-3646, hsa-miR-3666, hsa-miR-3689a-3p, hsa-miR-3689b-3p, hsa-miR-3689c, hsa-miR-371a-5p, hsa-miR-371b-5p, hsa-miR-372-5p, hsa-miR-373-5p, hsa-miR-377-5p, hsa-miR-4257, hsa-miR-4264, hsa-miR-4295, hsa-miR-4487, hsa-miR-4537, hsa-miR-454-3p, hsa-miR-455-3p, hsa-miR-4668-5p, hsa-miR-4728-5p, hsa-miR-4797-3p,
hsa-miR-5093, hsa-miR-5186, hsa-miR-519a-3p, hsa-miR-519b-3p, hsa-miR-519c-3p, hsa-miR-519d-3p, hsa-miR-526b-3p, hsa-miR-548ae-3p, hsa-miR-548ah-3p, hsa-miR-548aj-3p, hsa-miR-548aj-5p, hsa-miR-548am-3p, hsa-miR-548aq-3p, hsa-miR-548aw, hsa-miR-548az-5p, hsa-miR-548c-3p, hsa-miR-548f-5p, hsa-miR-548g-5p, hsa-miR-548j-3p, hsa-miR-548o-3p, hsa-miR-548t-5p, hsa-miR-548x-3p, hsa-miR-548x-5p, hsa-miR-5571-5p, hsa-miR-558,
hsa-miR-5582-3p, hsa-miR-5583-5p, hsa-miR-606, hsa-miR-6086, hsa-miR-615-3p, hsa-miR-616-5p, hsa-miR-6499-3p, hsa-miR-650, hsa-miR-6511a-5p, hsa-miR-6516-5p, hsa-miR-658, hsa-miR-6733-5p, hsa-miR-6739-5p, hsa-miR-6779-5p, hsa-miR-6780a-5p, hsa-miR-6785-5p, hsa-miR-6799-5p, hsa-miR-6883-5p, hsa-miR-7106-5p, hsa-miR-93-5p, hsa-miR-98-5p

microRNA set: N-glycan processing to lysosome (GO:0016256)
